Organism: Homo sapiens
Source: Harmonizome dataset PFOCR Pathway Figure Associations 2024
Set type: pathway
Association: protein-pathway associations extracted from figures in published literature
Measurement: association by literature curation

Genes (8):
- IRAK1 (interleukin 1 receptor associated kinase 1)
- IRAK4 (interleukin 1 receptor associated kinase 4)
- MAL (mal, T cell differentiation protein (MAL blood group))
- MYD88 (MYD88 innate immune signal transduction adaptor)
- TAB1 (TGF-beta activated kinase 1 (MAP3K7) binding protein 1)
- TAB2 (TGF-beta activated kinase 1 (MAP3K7) binding protein 2)
- TAB3 (TGF-beta activated kinase 1 (MAP3K7) binding protein 3)
- TRAF6 (TNF receptor associated factor 6)

Gene list: PMC11241432__F3
MyD88-independent signaling pathway (Pathway Figure Optical Character Recognition, )
Study: PMC11241432
Link: https://pfocr.wikipathways.org/figures/PMC11241432__F3.html
